Organism: Rattus norvegicus
Source: miEAA, GO Annotations indirect mature

microRNAs (1):
rno-miR-652-3p

microRNA set: T cell mediated immunity (GO:0002456)
